# Decreased CNS Synapse Formation MP:0004998

Organism: Mus musculus
Source: Enrichr library MGI Mammalian Phenotype Level 4 2024
Set type: genes associated with a phenotype
Resource: http://www.informatics.jax.org/

Genes (21):
- Actl6b (actin-like 6B)
- Agrn (agrin)
- Atp6v0a1 (ATPase, H+ transporting, lysosomal V0 subunit A1)
- Cacng2 (calcium channel, voltage-dependent, gamma subunit 2)
- Cav1 (caveolin 1, caveolae protein)
- Cc2d1a (coiled-coil and C2 domain containing 1A)
- CHRFAM7A
- Hapln4 (hyaluronan and proteoglycan link protein 4)
- Ip6k3 (inositol hexaphosphate kinase 3)
- Kalrn (kalirin, RhoGEF kinase)
- Klk8 (kallikrein related-peptidase 8)
- Lrrtm4 (leucine rich repeat transmembrane neuronal 4)
- Mecp2 (methyl CpG binding protein 2)
- Nexmif (neurite extension and migration factor)
- Nptn (neuroplastin)
- Phyhipl (phytanoyl-CoA hydroxylase interacting protein-like)
- Pura (purine rich element binding protein A)
- Rem2 (rad and gem related GTP binding protein 2)
- Smc3 (structural maintenance of chromosomes 3)
- Srpx2 (sushi-repeat-containing protein, X-linked 2)
- Stau1 (staufen double-stranded RNA binding protein 1)
